Gitelman syndrome
Homo sapiens, Enrichr library Rare Diseases GeneRIF ARCHS4 Predictions

Set type: genes associated with a disease
Resource: https://www.ncbi.nlm.nih.gov/gene/about-generif

Genes (200):
GNA11, APLP2, ITM2B, AP2A2, DGAT1, TFCP2L1, ZG16, MAOA, C1orf115, CRYL1, TMIGD1, SELENOP, SLC22A6, GUCA2A, AIFM3, CPO, CA7, MTMR11, WBP2, NDRG2, SLC3A1, TOM1L2, KL, TMEM54, USH1C,
ALDOB, CDX1, TPPP, SLC6A19, MALL, AQP2, ZCCHC24, SLC13A2, TMEM37, SLC60A1, GNS, SLC5A1, LIMA1, MEP1B, ANXA11, DAB2, NUCB1, THRA, ABR, CLRN3, PSAP, TPCN1, LGALS4, PLEKHB1, CD81,
GABARAPL1, KRT20, TGOLN2, HSD11B2, TIMP2, ATP1B1, MEP1A, SLC10A2, LYNX1, FAIM2, NBL1, NAT8, ANPEP, MUC13, GUCA2B, CSRP1, MOGAT2, SLC9A3, SLC13A1, TPRG1L, GABRA1, ATP1A1, CAMTA2, LRP10, ENPEP,
AOC1, SLC36A1, PDXK, MIOX, HEXB, PBLD, MGAT1, SIRPA, SI, NACC2, PIP5K1C, CHMP4B, ACE, KCTD12, CDHR2, FCGBP, CDH16, TMBIM1, COBLL1, PRR15L, AQP1, SLC22A2, PLB1, SLC22A12, TINAG,
GUCY2C, MGLL, TNS3, SLC5A12, ATP6V0A4, PCK1, PLEKHM2, DNAJB2, RETSAT, CLCA1, MYO1A, TOLLIP, KCNJ16, WASHC2A, NPTN, PLS1, DPEP1, RAB5B, FCGRT, CTSA, XPNPEP2, CLCNKA, CDH17, CDHR5, EPB41L3,
LAMP1, LMTK1, ITPR1, RAPGEF3, CDC50A, ST6GALNAC6, NPHS2, MINK1, CYS1, SLC22A8, PRNP, ACSL5, NHERF4, GBA3, IDS, PKHD1, ITPK1, FGF1, CDX2, UGT1A10, EFCAB14, CUBN, ATP8B1, ITM2C, UMOD,
SDCBP2, SLC39A5, PHGR1, MST1L, TMEM127, SLC12A1, ENTPD8, EPCAM, GNG12, ISX, MISP, IL13RA1, TEF, CES2, GPA33, EPAS1, PPP3R1, YWHAH, TMEM72, BTNL8, MVP, CLCNKB, KCNJ1, ADAMDEC1, AMN,
TSPAN8, PAX8, SLC34A1, CBX7, MGAT4B, GPRC5B, ALDOC, SLC5A11, MYO1D, RANBP3L, APOBEC1, RAB5C, EGF, RAP1GAP, ARHGAP26, GAS7, BCL2L2, PTH1R, PMP22, TDP2, SOWAHA, MGAM, OGFRL1, PTGER3, BTNL3
